Phenotype: abnormal anterior fontanelle morphology
Species: Mus musculus
Database: Mouse Genome Informatics, Mammalian Phenotype annotations of single-gene genotypes
Description: any structural anomaly of the diamond-shaped membranous interval between the two frontal and two parietal bones of the developing fetal skull; it is the largest fontanelle, located at the bregma, at the junction of the coronal, sagittal and metopic (frontal) sutures of the cranium
Identifier: MP:0030363
Synonyms: abnormal anterior fontanel morphology; abnormal bregmatic fontanel morphology; abnormal bregmatic fontanelle morphology; abnormal frontal fontanel morphology; abnormal frontal fontanelle morphology
Parent terms: is a abnormal fontanelle morphology
Child terms with annotated genes: large anterior fontanelle (9)

Genes whose perturbation gives this phenotype (1):
- Dbf (doublefoot): Dbf/Dbf<+> PMID:9758139

Further genes annotated to more specific terms (9):
- Crebbp (CREB binding protein)
- Dlx5 (distal-less homeobox 5)
- Dnmt3b (DNA methyltransferase 3B)
- Ibsp (integrin binding sialoprotein)
- Itgb1bp1 (integrin beta 1 binding protein 1)
- Msx1 (msh homeobox 1)
- Runx2 (runt related transcription factor 2)
- Sh3pxd2b (SH3 and PX domains 2B)
- sho (shorthead)
